PMC6081411-41598 2018 29992 MOESM5 ESM.xlsx-down 1-Unnamed 1
Homo sapiens, Enrichr library Rummagene signatures

Study: PMC6081411
Set type: gene sets mined from supplementary tables of open-access papers
Resource: https://rummagene.com/

Labelled down (343):
SOHLH2, KLHDC7A, CTXN3, PRLR, CYP21A2, LHX9, ACADSB, SPX, LGALS9, NPTX1, NXPH2, ASB11, NWD2, SYCP1, IL1RAPL1, DSCAML1, NAV3, CHAD, KIAA2012, CHN2, DEPTOR, GDAP1L1, STX19, RNF186, PURG,
LRRTM3, SLC1A2, ESRRB, DNAI7, SMIM31, CHRNB2, TSPEAR, PTPRN2, SLC4A10, ABCA12, SCN4B, CFAP276, KCNN1, INSM1, RGS5, SLC5A8, NLGN1, CDH12, LGALS9C, IQGAP2, TTBK1, PTPRT, PAX9, NRXN1, EFCAB12,
CTNNA2, CITED1, EPHA5, CSMD3, ADH4, NBEA, DLGAP2, DPEP3, NUP210L, SV2C, KIAA0319, RXRG, SLC5A1, CLDN10, TM7SF2, LIN7A, GATA4, CNTN1, TMPRSS6, TMEM238L, GRPR, GRM8, ESRRG, HEPACAM2, NUDT11,
CCDC160, PIANP, ITGA7, PCDH20, SLC30A8, PEX5L, ISL1, BCL2, MNX1, NLGN4Y, CAMK2N2, AFP, BEX1, AGXT, SPDEF, ZCCHC18, ANKRD29, NUDT10, DMRTC2, UGT2B10, ERBB4, MMP16, ENPP3, CRYM, DLX1,
IL1RAPL2, MUC6, OLFM3, DNASE2B, AKAP14, TFAP2B, CCDC148, GRM4, SCN3A, GJB1, DMD, GLRB, ABCG2, MEDAG, SPTSSB, CLCA4, GAL3ST3, ZP2, NTNG1, CSRNP3, SLC26A5, CLDN19, KIF5C, NKAIN3, UGT2B28,
GRIK2, SLC14A1, AGR2, SLC12A2, FRRS1L, TSPAN7, HID1, NT5C1B, DHRS2, NFIA, IGSF21, PCSK2, RELN, UPP2, LRRC75A, RNF133, MYRIP, SULT1E1, MYOM3, FEZF1, NOTO, SCGN, PPP1R1A, CYP21A1P, SLC4A4,
SYNPR, SAMD5, DAPL1, FGD5, SHISA3, PIK3C2G, GCM2, SLC45A2, ASTN2, UGT2B7, PTN, KLHL14, ASXL3, CCDC141, C1QTNF3, PNCK, MAOA, UGT2B4, EDARADD, ALB, HOXA13, TTLL7, RERGL, SHD, PAK5,
FSIP2, LHFPL1, GRM5, CNGB3, BEND5, RTL9, SIX1, FOXA1, NPTX2, CDH4, SERPINB13, ACSM3, COL4A6, MORN5, CA10, SPOCK3, NEB, CRYBA2, ZFHX3, DGKK, ELFN2, LTK, ST8SIA2, HHIP, NT5C1B-RDH14,
DACH1, BSN, DNAJC12, CYTL1, GRIN1, ETV1, PLCZ1, JPH4, CUX2, FBLL1, ZCCHC12, HMX1, UGT2B11, GRIK3, PKNOX2, ACTL6B, ADARB2, THSD7A, B3GALT1, RHBDL3, UGT2B15, NPNT, ELAPOR1, TTC6, EBF4,
COX6B2, DUSP6, HOXA6, DNALI1, SLC44A4, SCGB3A1, NGFR, FAIM2, PIP5K1B, NRCAM, CFAP57, PDE11A, SLC25A21, FAM184B, KRT32, TMEM221, CCDC169-SOHLH2, CDH8, STK32B, FER1L5, PGM5, MPPED1, NALF1, SSTR1, PHF21B,
FGF20, SLC4A8, SPATA16, EGF, CECR2, OLFM1, ABCC8, SETBP1, LUZP2, KCNJ11, SCN3B, BEX2, SNPH, PDZD4, DKK1, HEY1, GFRA1, PIP, PRSS35, ASIC2, AK5, LRRC31, ADGRB3, EPHA4, PTPN5,
TFF3, NLGN4X, MEIS1, VSIG2, VWA2, PRRT4, SIX6, ZMAT4, ALAS2, SLC30A3, HOXA7, HMGA2, CFAP43, INSM2, ZBBX, HOXA2, ABCC12, TFPI, KLHL13, TMEM121B, MEIS2, IQCJ, HOXA5, HOXA9, CYP4X1,
MAK, NPC1L1, SLC18A2, CFAP46, KCNMB2, FLRT3, GRIA2, CHRNA3, PRDM16, GABRR1, HPGD, CACNG8, TSPAN8, STXBP5L, CAMK2B, DLG2, ADAMTS18, NRG1, ATP1A2, CATSPERB, PKIA, LONRF2, MUC19, MEOX2, GRM7,
DISP3, BPIFB2, PRDX1, KCNC1, MEGF11, CCDC177, TMTC1, LGALS9B, SLC7A3, ERICH3, DCLK1, ADGRB2, UGT2B17, SEZ6, NSG2, RNF157, NKAIN1, HS6ST3
